# Lymphoma_RuizBallesteros05_30genes

Organism: Homo sapiens
Source: GeneSigDB
Tissue: Lymphoma
Study organism: Human
Platform: Custom cDNA Array
Source paper: PMID 15914563, Table61

Table 6. Survival probability in relation to the expression of a set of genes included in the NF-?B cluster Univariate Cox results for DOS and PFI. All the gene expressions have been rescaled presenting HR associated to a change of 0.25. Adjusted P values using the FDR procedure are indicated.

Genes (24):
- MAP4K4 (mitogen-activated protein kinase kinase kinase kinase 4)
- CRADD (CARD and death domain containing adaptor protein)
- TNFSF13 (TNF superfamily member 13)
- MAP4K3 (mitogen-activated protein kinase kinase kinase kinase 3)
- PSMD2 (proteasome 26S subunit ubiquitin receptor, non-ATPase 2)
- MAP3K4 (mitogen-activated protein kinase kinase kinase 4)
- FZD6 (frizzled class receptor 6)
- HSPA8 (heat shock protein family A (Hsp70) member 8)
- TRAP1 (TNF receptor associated protein 1)
- MAP3K14 (mitogen-activated protein kinase kinase kinase 14)
- ADAM17 (ADAM metallopeptidase domain 17)
- REL (REL proto-oncogene, NF-kB subunit)
- CCND2 (cyclin D2)
- TRAF2 (TNF receptor associated factor 2)
- TRAF5 (TNF receptor associated factor 5)
- STAT4 (signal transducer and activator of transcription 4)
- MMP17 (matrix metallopeptidase 17)
- BAK1 (BCL2 antagonist/killer 1)
- IL2RB (interleukin 2 receptor subunit beta)
- PLCG2 (phospholipase C gamma 2)
- PRKCA (protein kinase C alpha)
- HCK (HCK proto-oncogene, Src family tyrosine kinase)
- PAWR (pro-apoptotic WT1 regulator)
- PRKCE (protein kinase C epsilon)
